GLIS3 (GLIS family zinc finger 3)
Homo sapiens, ChEA3 tissue library, osteoblast

Content: genes co-expressed with the factor in samples of this tissue

Co-expressed genes (300):
SOCS6, SMARCA2, LNPK, BCAT1, TENT5A, GPAM, ZCCHC14, KDM7A, CLCN4, ZKSCAN2, LMO4, MACO1, CEP120, MAP3K2, SYNE1, ABCB6, SMAD9, BAG5, ZNF14, LNX1, PTER, SMAD6, ALG10B, INO80, POFUT4,
FAM13A, RPL5P11, DGKI, USP51, ATP7A, YEATS2, KAT6A, ZXDA, ITPR1, DIPK2A, AGPAT4, KLF13, NR1D2, DDIT4, TEF, HLTF, SMAD7, RAP2A, RP11-113D6.10, FBXO42, AGAP1, ARID2, LRRC4, FER, MYO9A,
MSL2, TNKS, PRKCA, ZNF148, PDK3, CSNK1A1, CHMP1B2P, SCAPER, DPYSL2, FGFRL1, YWHAQP7, ZFP30, MTR, TRIQK, STXBP6, EXOC8, ZBTB14, HAUS6P3, ISLR, BPNT2, C1QL3, PAFAH1B2, HAPSTR1, ZNF236, RAB10,
SLC1A5, TLE3, KCNIP4, CLSTN1, PGF, TMX2P1, HIVEP2, TMEM209, PCNX1, CBLB, TAS2R20, ZBTB34, HOMER1, ZSCAN20, KLF11, ZNF845, UBE3A, ESYT2, LMTK2, PANX1, FBXO21, ZNF518A, IPMK, RAPGEF2, RPEP1,
CRYBG3, LEMD3, TNPO3, DISP1, ZNF180, LBH, HSD3B7, ACBD5, ALG9, IFT70A, GALNT4, CGB8, PTGR3, NR3C1, SIRPA, VLDLR, NIM1K, PTPN9, KALRN, CEP350, ADCY7, ZFYVE9, FRYL, ARHGAP32, FEM1C,
RP11-491H9.4, NUDT16L2P, RPS20P31, PDE8B, IL21R, MYO10, TBC1D5, RLF, LRRC58, STAG1, GNB4, ALKBH5, PRDM10, CAMKK1, ZBTB8OSP1, TBC1D14, ZNRF3, QRFP, CXXC5, CLCN3, TRPA1, RIF1, ZBED1, FAM53B, KMT2C,
BLTP3B, CASD1, EPRS1, ZNF678, RAB40A, HMOX1, SMAD4, ATP8B2, CAMK2D, RP11-201O14.2, RP11-697H9.5, CARMIL2, ANKRD27, PTHLH, ATG9A, AL356053.1, STK35, BTBD7, SYNE3, SLC39A9, SLC2A13, GLIPR1L1, RNF122, CAMSAP2, JAK1,
SNX33, ASB7, GABBR2, TTC21B, ATL3, GPR161, IFNWP19, ARHGAP35, ULBP3, TSHZ1, SPRY3, EIF3EP1, MAPK1, CYCSP2, RSBN1, ZNF407, CD300A, LRRC8C, NKAIN1, AC005189.6, CDC42BPA, IFT70B, AKR7A2P1, ZNF813, DSTYK,
GZF1, TMX4, ALMS1, AARS1, ARHGEF6, GTF2A1, RP11-14I17.1, KIF27, DNAJC3, SMAD5, FANCF, CLIP1, FOXP1, MFHAS1, SLC16A1, GRB14, RP11-598P20.3, TMEM64, TET2, XPOT, SLC16A9, MXI1, KLHL15, ELMOD2, SBNO1,
RPL36P18, NECTIN3, MLLT3, FZD1, BICRAL, FBXL4, WDR47, PTPRN, TOGARAM1, ZNF623, ABCC2, RO60, KLF3, POF1B, ARRDC3, RP11-270F18.2, ALCAM, ARL6, CCDC150P1, PBRM1, NSUN3, CTD-2194F4.2, DDI2, PTAR1, EGLN1,
ENKUR, CNNM4, SNRK, DCLK3, EEF2K, RP3-355L5.3, SLC15A4, ALK, TRPS1, HECTD1, GAPVD1, SOS2, ZNF823, DOK5, CCNYL2, UGT3A1, NBAS, ZNF885P, LONRF1, RXRA, QNG1, DOCK7, RP11-274J7.3, TDRD3, GRB10,
ZNF132, GAREM1, MORF4L1P7, ZBTB41, ID2, RALGAPA2, CHD4, XYLT1, CENPBD2P, ATP5PBP1, SETP6, ABHD5, SYTL3, PHACTR2, ZXDB, DDHD1, RPL17P50, INSR, ACVR2B, ZNF859P, TMTC3, PAQR8, SLC5A3, STT3A, ZNF324B
